GO term: positive regulation of interleukin-2 production
Species: Macaca mulatta
Database: Gene Ontology annotations
Description: Any process that activates or increases the frequency, rate, or extent of interleukin-2 production.
Identifier: GO:0032743
Synonyms: positive regulation of IL-2 production; up regulation of interleukin-2 production; up-regulation of interleukin-2 production; upregulation of interleukin-2 production
Parent terms: is a positive regulation of cytokine production; is a regulation of interleukin-2 production
Regulates: positively regulates interleukin-2 production
Aspect: biological process
Evidence codes: IEA electronic annotation; ISS sequence or structural similarity

Genes annotated directly (1):
- Q9BDM6: involved in, ISS

Genes annotated directly: involved in, IEA (20):
ANXA1, CARD11, CCR2, CD28, CLEC7A, IL1A, IL1B, IRF4, MALT1, MAP3K7, PDE4B, PDE4D, PLCG2, PRKD2, PTPRC, RUNX1, SPTBN1, STOML2, TRAF2, TRAF6
